Organism: Mus musculus
Source: Rat Genome Database disease ontology annotations
Evidence codes: IAGP association of genotype and phenotype; ISO sequence orthology

Genes annotated directly (1):
- Dym (dymeclin): IAGP from MouseDO; ISO from CTD

Further genes annotated to more specific terms (1):
Rab33b

Disease: Smith-McCort dysplasia
A Dyggve-Melchior-Clausen disease that is characterized by short limbs and a short trunk with a barrel-shaped chest.
Identifier: DOID:0060247
Synonyms: SMC
Parent terms: is a Dyggve-Melchior-Clausen disease
Child terms with annotated genes: Smith-McCort dysplasia 1 (1); Smith-McCort dysplasia 2 (1)
